# KM-H2_cell

Organism: Homo sapiens
Source: Enrichr library Jensen TISSUES
Set type: genes or proteins expressed in a tissue or cell type
Resource: http://tissues.jensenlab.org/

Genes (9):
CSNK1G3, CYB5B, GNG7, HYLS1, PRRC2B, TNFRSF8, TNFSF8, TRAF1, TRAF5
